GOPC
Homo sapiens, miEAA, NPInter mature

microRNAs (7):
hsa-miR-183-3p, hsa-miR-223-3p, hsa-miR-302b-3p, hsa-miR-302d-3p, hsa-miR-4312, hsa-miR-532-3p, hsa-miR-629-3p
